microRNA set: GO0051568 histone h3 k4 methylation
Species: Mus musculus
Database: miEAA, miRWalk GO mature

microRNAs (10):
- mmu-miR-136-5p
- mmu-miR-15a-5p
- mmu-miR-17-5p
- mmu-miR-181a-5p
- mmu-miR-223-3p
- mmu-miR-30e-5p
- mmu-miR-324-3p
- mmu-miR-541-5p
- mmu-miR-7b-5p
- mmu-miR-9-5p
